# regulation of NK T cell differentiation

Organism: Gallus gallus
Source: Gene Ontology annotations
Aspect: biological process
Evidence codes: IEA electronic annotation

Any process that modulates the frequency, rate or extent of natural killer T cell differentiation.

Genes annotated directly (1):
- PRDM1 (PR/SET domain 1): involved in, IEA

Identifier: GO:0051136
Synonyms: regulation of natural killer T cell differentiation; regulation of natural T cell differentiation; regulation of NK T lymphocyte differentiation; regulation of NK T-cell differentiation; regulation of NK T-lymphocyte differentiation; regulation of NKT cell differentiation
Parent terms: is a regulation of alpha-beta T cell differentiation
Regulates: regulates NK T cell differentiation
